MGI Mammalian Phenotype Level 4 2024
Organism: Mus musculus
Source: Enrichr
Each entry lists genes associated with a phenotype.

Frzb, Zic2, Cntn2, Hoxb8, Lbx1, Runx3, L1cam, Ptf1a (Abnormal Spinal Cord Dorsal Horn Morphology MP:0006282)
C9orf72, Hgs, Nefl, Pla2g6, Fgf2, Fbxo45 (Abnormal Spinal Cord Grey Matter Morphology MP:0008503)
Slc7a8, Slc4a11, Man2b1, Atp6v1b1, Pou3f4, Slc4a7 (Abnormal Spiral Ligament Fibrocyte Morphology MP:0004292)
Lig1, Setd7, Sirt6, Gba1, Slc40a1, Esr1, Foxn1, Nfe2l2 (Abnormal Spleen Physiology MP:0008737)
Tnfrsf13b, Cxcr5, Ifnb1, Tnf, Map3k14, Nfkb2, Nkx2-3 (Abnormal Spleen Primary B Follicle Morphology MP:0008471)
Dlx5, Pax8, Enpp1, H13, Tulp4, Hoxa2 (Abnormal Stapedial Artery Morphology MP:0004665)
Zfp750, St14, Krt10, Pnpla1, Ppard, Cers3, Slurp1 (Abnormal Stratum Corneum Lipid Matrix Formation MP:0009596)
Pou1f1, Tyrp1, Fas, Hgf, Ndp, S1pr2, Slc26a4 (Abnormal Strial Intermediate Cell Morphology MP:0004367)
Scarb2, Tbx1, Col4a3, Kit, Lrp2, Slc12a2, S1pr2, Slc26a4 (Abnormal Strial Marginal Cell Morphology MP:0004366)
Nr4a2, Gpr37, Hdc, Spp1, Ppargc1a, Esr2, Adh7 (Abnormal Substantia Nigra Morphology MP:0000836)
Zeb1, Jag1, Shh, Tbx10, Chd7, Slc25a13, Pou3f4, Gli3 (Abnormal Superior Semicircular Canal Morphology MP:0003069)
Trp73, Nos3, Nrip1, Nr1h3, Ambp, Taf4b, Efna5, Esr2 (Abnormal Superovulation MP:0009648)
Arnt2, Grn, Avp, Tet1, Otp, Sim1 (Abnormal Supraoptic Nucleus Morphology MP:0008846)
Ace2, Crp, Cand1, F9, Adm2, Il13ra2 (Abnormal Susceptibility To Injury Induced Morbidity/Mortality MP:0020344)
Calhm3, Gnat3, Cnr1, Tas1r3, Tas1r2, Plcb2, Pou2f3, Trpm5 (Abnormal Sweet Taste Sensitivity MP:0004209)
Slc5a7, Cacna1a, Col13a1, Chat, Stxbp5l, Slc17a8, Slc18a3 (Abnormal Synaptic Acetylcholine Release MP:0004836)
Kcnj6, Gdi1, Slc1a3, St3gal5, Sstr2, Rora (Abnormal Synaptic Glutamate Release MP:0004494)
Setd1a, Slc9a9, Col13a1, Elovl4, Clrn1, Ip6k1, Ppfia3 (Abnormal Synaptic Vesicle Exocytosis MP:0030950)
Apela, ERVFRD-1, Ncoa6, Esx1, Tlk2, Gcm1 (Abnormal Syncytiotrophoblast Morphology MP:0011531)
Edaradd, Cited2, Kmt2a, Mecom, Pax1, Mgat1, Fgfr3, Edar (Abnormal Tail Position Or Orientation MP:0013176)
Hoxa11, Smad3, Chst11, Plagl1, Zbtb16, Sox11 (Abnormal Talus Morphology MP:0005109)
Pou1f1, Ceacam16, Hpn, Thrb, Col9a1, Tecta, Tectb (Abnormal Tectorial Membrane Striated-Sheet Matrix Morphology MP:0014091)
Fen1, Stag1, Rad21l, Nabp2, Spdya, Cep63, Ube2b, Rtel1 (Abnormal Telomere Morphology MP:0010207)
Col1a1, Efemp2, Adamts2, Mecom, Col6a3, Bgn, Thbs2 (Abnormal Tendon Collagen Fibril Morphology MP:0011643)
Fmr1, Ubb, Gmnc, Npc1, Esr1, CGB1, Esr2, Cyp19a1 (Abnormal Tertiary Ovarian Follicle Morphology MP:0009363)
Map3k4, Dhh, Fgf9, Hhat, Sgpl1, Plekha1, Nr0b1 (Abnormal Testis Cord Formation MP:0006418)
Nrp1, Ednra, Foxc2, Pax9, Aldh1a2, Ece1, Ccm2, Vegfa (Abnormal Third Pharyngeal Arch Artery Morphology MP:0006356)
Gcm2, Tbx1, Ripply3, Rdh10, Prdm1, Ccm2 (Abnormal Third Pharyngeal Arch Morphology MP:0006339)
Ptgis, Tbxa2r, Ptgir, Alox5, Alox5ap, Ptgs1 (Abnormal Thromboxane Level MP:0009818)
Tbata, Rassf2, Ltbr, Tnfrsf11a, Tnfsf11, Lta, Foxn1, Rag1 (Abnormal Thymus Epithelium Morphology MP:0009544)
Ap1g1, Tg, Tpo, Cav1, Pten, Slc30a10 (Abnormal Thyroid Follicular Cell Morphology MP:0004697)
Crkl, Hhex, Tpo, Foxe1, Pax8, Nkx2-1, Hoxa5 (Abnormal Thyroid Gland Development MP:0003421)
Ctsb, Ncoa1, Thrb, Ctsl, Dio1, Dio3, Slc26a7, Tshr (Abnormal Thyroid Hormone Level MP:0005468)
Fgf9, Dph1, Foxf2, Golgb1, Tmem107, Nedd4, Fgfr1, Prdm16 (Abnormal Tongue Position MP:0031443)
Tgfb1, Enam, Pax9, Ssu2, Nectin1, Ambn (Abnormal Tooth Attrition MP:0030459)
Eda, Clcn7, Postn, Src, Tnn, Lrp6 (Abnormal Tooth Eruption MP:0000119)
Tgfb2, Gsc, Stac3, Mstn, Hoxc10, Tgfbr3 (Abnormal Trochanter Morphology MP:0004627)
Kitl, Cdkn2a, Cdkn1a, Tusc2, Atm, Pten, Trp53 (Abnormal Tumor Incidence MP:0002019)
Nfkbib, Unc93b1, Clec4n, Lbp, Nfkbiz, Map3k8, Birc3, Ier3 (Abnormal Tumor Necrosis Factor Secretion MP:0008556)
THUMPD3-AS1, Apc, Cav2, Idh2, Ifng, Loxl2, Cygb, Itgb3bp (Abnormal Tumor Pathology MP:0010639)
